Organism: Canis lupus familiaris
Source: Gene Ontology annotations
Aspect: molecular function
Evidence codes: IEA electronic annotation

Genes annotated directly (1):
- UGP2 (UDP-glucose pyrophosphorylase 2): enables, IEA

GO term: UTP-monosaccharide-1-phosphate uridylyltransferase activity
Catalysis of the reaction: UTP + a monosaccharide 1-phosphate = diphosphate + UDP-monosaccharide.
Identifier: GO:0051748
Synonyms: UDP-monosaccharide diphosphorylase activity; UDP-monosaccharide pyrophosphorylase activity
Parent terms: is a uridylyltransferase activity
Child terms with annotated genes: UTP:glucose-1-phosphate uridylyltransferase activity (1)
